# Primary lateral sclerosis

Organism: Homo sapiens
Source: Orphanet rare diseases and associated genes

Primary lateral sclerosis (PLS) is an idiopathic non-familial motor neuron disease characterized by slowly progressive upper motor neuron dysfunction leading to spasticity, mild weakness in voluntary muscle movement, hyperreflexia, and loss of motor speech production.

Associated genes (1):
- SPG7 (SPG7 matrix AAA peptidase subunit, paraplegin): disease-causing germline mutation(s), PMID:27123479

Identifier: ORPHA:35689
Parent terms: is a Genetic neurodegenerative disease; is a Rare neurodegenerative disease; is a Motor neuron disease
